GOBP_NEGATIVE_REGULATION_OF_CATALYTIC_ACTIVITY
Homo sapiens, MSigDB 2026.2.Hs, GO biological process

negative regulation of catalytic activity

Exact source: GO:0043086

Members (144):
CD300A SOCS4 MAD2L2 APBA3 DTX3L PLIN5 CHP1 SERPINB8 SFN TSG101 KLRC4-KLRK1 NOTCH1 VPS25 GABBR2 ECM1 MMP2 USP17L2 ARFGEF1 TARBP2 CCAR2 PPM1E LTB4R2 EPPIN GADD45A RASA4
CDKN2A RTRAF EPM2A ZFP36 XRCC1 TAF7 GSK3B ABL1 CORO1C RGS14 AGT CHMP6 GNAT1 DBNDD2 RCC2 ZFYVE28 MYCNOS SPOCK3 CEP85 MAD2L1 EDNRB CDK5RAP1 AKT1S1 DAPK1 GNAI3
ERRFI1 FBXO5 MIDN SERPINB1 RRP1B DNAJA1 KLRK1 TIMP1 TP53 FETUB APC AKAP5 MAPK8IP1 PTPN1 OXA1L PTK6 CDK5RAP3 STK38 ITGB1BP1 LRCH1 PPIA PTPN22 CRB2 GPRC5A GSKIP
TMBIM1 SOCS5 PLXNB3 GRM2 GPSM1 MAST3 PPP1R12A PYCARD NES PARP9 PAQR3 PDCD4 ATP5IF1 LATS1 ZGPAT YWHAG TIMP2 SERPINB13 PTPRC ADIPOQ PTPRJ NOLC1 DEFB114 TMED2 ABCE1
ARPP19 GRM3 TFAP4 BANF1 RD3 NPRL2 DEPTOR PRDX3 GLA CR1 CCR2 NOSIP PRKN URI1 LATS2 HIPK3 SRCIN1 EIF4A2 THY1 RB1 ACP4 GNAI2 DUSP7 ADARB1 INCA1
GALR1 NPPA CEACAM1 ARL2 USP44 FICD GCKR CEP43 SNX6 HNRNPU LYN SH3BP4 PKIA LRRK2 MT3 DAB2IP CAND1 PRDX5 AIDA
